GO term: cell migration involved in vasculogenesis
Species: Gallus gallus
Database: Gene Ontology annotations
Description: The orderly movement of a cell from one site to another that will contribute to the differentiation of an endothelial cell that will form de novo blood vessels and tubes.
Identifier: GO:0035441
Parent terms: is a cell migration; part of vasculogenesis
Aspect: biological process
Evidence codes: IEA electronic annotation

Genes annotated directly (1):
- PDGFRB (platelet derived growth factor receptor beta): involved in, IEA
